Organism: Arabidopsis thaliana
Source: Gene Ontology annotations
Aspect: biological process
Evidence codes: IMP mutant phenotype

Genes annotated directly (1):
- REN1 (Rho GTPase activation protein (RhoGAP) with PH domain-containing protein): acts upstream of or within, IMP PMID:19108776

GO term: negative regulation of Rho protein signal transduction
Any process that stops, prevents, or reduces the frequency, rate or extent of Rho protein signal transduction.
Identifier: GO:0035024
Synonyms: down regulation of Rho protein signal transduction; down-regulation of Rho protein signal transduction; downregulation of Rho protein signal transduction
Parent terms: is a regulation of Rho protein signal transduction; is a negative regulation of small GTPase mediated signal transduction
Regulates: negatively regulates Rho protein signal transduction
